# regulation of cellular response to heat

Organism: Arabidopsis thaliana
Source: Gene Ontology annotations
Aspect: biological process
Evidence codes: IEA electronic annotation; IMP mutant phenotype

Any process that modulates the frequency, rate or extent of cellular response to heat.

Genes annotated directly (6):
- AT5G18340 (ARM repeat superfamily protein): acts upstream of or within, IMP PMID:30591216
- AT1G56300 (Chaperone DnaJ-domain superfamily protein): acts upstream of or within, IMP
- MYB68 (myb domain protein 68): acts upstream of or within, IMP PMID:33048399
- AT5G10010 (myosin-H heavy protein): involved in, IMP PMID:41431286; IEA
- PUB49 (plant U-box 49): involved in, IMP PMID:41431286
- AT5G64910 (Serine/Threonine-kinase): involved in, IEA

Further genes annotated to more specific terms (7):
- AT2G19540 (Transducin family protein / WD-40 repeat family protein)
- ERF53 (Integrase-type DNA-binding superfamily protein)
- EMB1135 (RING/FYVE/PHD zinc finger superfamily protein)
- CHR11 (chromatin-remodeling protein 11)
- AT5G66080 (Protein phosphatase 2C family protein)
- BRM (transcription regulatory protein SNF2)
- CHR17 (chromatin remodeling factor17)

Identifier: GO:1900034
Synonyms: regulation of cellular response to heat stress
Parent terms: is a regulation of cellular response to stress
Regulates: regulates cellular response to heat
Child terms with annotated genes: negative regulation of cellular response to heat (1); positive regulation of cellular response to heat (6)
